# HNRNPH1 (heterogeneous nuclear ribonucleoprotein H1)

Organism: Homo sapiens
Source: LncTarD

Negatively regulated targets (1):
- RP11-670E13.6: Senescence, senescence(-); PMID 31444317
